# cytochrome-b5 reductase activity, acting on NAD(P)H

Organism: Gallus gallus
Source: Gene Ontology annotations
Aspect: molecular function
Evidence codes: IBA biological aspect of ancestor; IEA electronic annotation

Catalysis of the reaction: 2 Fe(III)-[cytochrome b5] + NAD(P)H = 2 Fe(II)-[cytochrome b5] + NAD(P)+ + H+.

Genes annotated directly (2):
- CYB5R4 (cytochrome b5 reductase 4): enables, IBA; IEA
- CYB5R2 (cytochrome b5 reductase 2): enables, IBA; IEA

Further genes annotated to more specific terms (1):
- LOC112529965 (NADH-cytochrome b5 reductase-like)

Identifier: GO:0004128
Parent terms: is a oxidoreductase activity, acting on NAD(P)H, heme protein as acceptor
Child terms with annotated genes: cytochrome-b5 reductase activity, acting on NADH (3)
